Cell type: HSC
Species: Homo sapiens
Database: xCell

Signature 1 from BLUEPRINT (8):
ERG, CRHBP, PLS3, MMRN1, FAM124B, CD34, LAPTM4B, GSTM5

Signature 2 from BLUEPRINT (20):
- ATP8B4 (ATPase phospholipid transporting 8B4 (putative))
- CCDC121 (coiled-coil domain containing 121)
- CD34 (CD34 molecule)
- CRHBP (corticotropin releasing hormone binding protein)
- ERG (ETS transcription factor ERG)
- EXD2 (exonuclease 3'-5' domain containing 2)
- FAM124B (family with sequence similarity 124 member B)
- FLT3 (fms related receptor tyrosine kinase 3)
- GSTM5 (glutathione S-transferase mu 5)
- KLHL9 (kelch like family member 9)
- LAPTM4B (lysosomal protein transmembrane 4 beta)
- LSM2 (LSM2 homolog, U6 small nuclear RNA and mRNA degradation associated)
- MMRN1 (multimerin 1)
- MYCT1 (MYC target 1)
- PLS3 (plastin 3)
- SCARF1 (scavenger receptor class F member 1)
- SLC4A1 (solute carrier family 4 member 1 (Diego blood group))
- TCEAL4 (transcription elongation factor A like 4)
- XPO7 (exportin 7)
- ZMYM3 (zinc finger MYM-type containing 3)

Signature 3 from BLUEPRINT (20):
AHSP, ALAS2, ATP8B4, CA1, CD34, CRHBP, ERG, EXD2, FAM124B, FLT3, GSTM5, GYPA, GYPE, KLHL9, LAPTM4B, MMRN1, PLS3, SCARF1, SLC4A1, TCEAL4

Signature 1 from FANTOM (16):
- ZNF3 (zinc finger protein 3)
- PHF20 (PHD finger protein 20)
- RNF7 (ring finger protein 7)
- PLA2G1B (phospholipase A2 group IB)
- CRHBP (corticotropin releasing hormone binding protein)
- SYPL1 (synaptophysin like 1)
- CTNNA3 (catenin alpha 3)
- MYCT1 (MYC target 1)
- MPL (MPL proto-oncogene, thrombopoietin receptor)
- ERG (ETS transcription factor ERG)
- CNMD (chondromodulin)
- EMCN (endomucin)
- PDE6G (phosphodiesterase 6G)
- ELN (elastin)
- CRYGD (crystallin gamma D)
- KCNJ13 (potassium inwardly rectifying channel subfamily J member 13)

Signature 2 from FANTOM (8):
CNMD, CRHBP, CTNNA3, ELN, EMCN, GSTM5, PLA2G1B, SYPL1

Signature 3 from FANTOM (8):
- CRHBP (corticotropin releasing hormone binding protein)
- CNMD (chondromodulin)
- CTNNA3 (catenin alpha 3)
- CLEC3B (C-type lectin domain family 3 member B)
- SYPL1 (synaptophysin like 1)
- ELN (elastin)
- GSTM5 (glutathione S-transferase mu 5)
- EMCN (endomucin)

Signature 1 from NOVERSHTERN (9):
- CNMD (chondromodulin)
- CRHBP (corticotropin releasing hormone binding protein)
- CTNNA3 (catenin alpha 3)
- ELN (elastin)
- EMCN (endomucin)
- GSTM5 (glutathione S-transferase mu 5)
- PDE6G (phosphodiesterase 6G)
- SYPL1 (synaptophysin like 1)
- VN1R1 (vomeronasal 1 receptor 1)

Signature 2 from NOVERSHTERN (8):
GSTM5, ELN, CLEC3B, CRHBP, CTNNA3, EMCN, CNMD, SYPL1

Signature 3 from NOVERSHTERN (9):
- EMCN (endomucin)
- SYPL1 (synaptophysin like 1)
- CRHBP (corticotropin releasing hormone binding protein)
- PDE6G (phosphodiesterase 6G)
- CNMD (chondromodulin)
- CTNNA3 (catenin alpha 3)
- CRYGD (crystallin gamma D)
- PHF20 (PHD finger protein 20)
- ELN (elastin)
